Organism: Homo sapiens
Source: Enrichr library PFOCR Pathways 2023
Set type: genes read from a pathway figure of a published paper
Resource: https://pfocr.wikipathways.org/

Genes (9):
- FRMD6 (FERM domain containing 6)
- TAFAZZIN (tafazzin, phospholipid-lysophospholipid transacylase)
- AMOT (angiomotin)
- CIT (citron rho-interacting serine/threonine kinase)
- NF2 (NF2, moesin-ezrin-radixin like (MERLIN) tumor suppressor)
- MST1 (macrophage stimulating 1)
- LATS2 (large tumor suppressor kinase 2)
- LATS1 (large tumor suppressor kinase 1)
- PTPN14 (protein tyrosine phosphatase non-receptor type 14)

Set: PMC4032603 F3
Study: PMC4032603
